# cellular carbohydrate metabolic process (GO:0044262)

Organism: Drosophila melanogaster
Source: FlyEnrichr library GO Biological Process GeneRIF
Set type: genes linked to the term through PubMed papers that mention both

Genes (11):
Actbeta, ATP6AP2, Cog7, Dro, mmy, Rab1, robo1, sau, Scsalpha1, Sirt4, sli
